# adult antennal lobe projection neuron VA1v adPN

Organism: Drosophila melanogaster
Source: Alliance of Genome Resources curated wild-type expression

Adult uniglomerular antennal lobe projection neuron that has dendrites that mainly innervate the antennal lobe glomerulus VA1 ventral compartment and is the twelfth cell type to develop from neuroblast ALad1 during the larval stage (Yu et al., 2010). Its axon innervates the mushroom body calyx and the ventral half of the lateral horn (Marin et al., 2002). It is a fruitless aDT-a neuron (Cachero et al., 2010; Ito et al., 2013). There are around 4-5 of these per hemisphere, they fasciculate with the medial antennal lobe tract and they are cholinergic (Yu et al., 2010; Bates et al., 2020).

Genes expressed here (5):
- Eaat2 (Excitatory amino acid transporter 2): (adult stage, in situ reporter) PMID:21484805
- Ten-m (Tenascin major): (adult stage, in situ reporter) PMID:22425994
- acj6 (abnormal chemosensory jump 6): (adult stage, in situ reporter) PMID:20808769; (adult stage, immunohistochemistry) PMID:17276922
- tup (tailup): (adult stage, immunohistochemistry) PMID:17276922
- Chi (Chip): (adult stage, immunohistochemistry) PMID:17276922

Identifier: FBbt:00067361
Synonyms: adult antennal lobe projection neuron VA1lm adPN; VA1lm adPN; VA1v adPN; VA1v mPN1; VA1v_adPN
Parent terms: is a secondary neuron; is a medial antennal lobe tract projection neuron 1; is a adult antennal lobe projection neuron VA1v; is a adult cholinergic neuron; is a adult uniglomerular antennal lobe projection neuron adPN; is a adult fruitless aDT-a neuron
